Organism: Rattus norvegicus
Source: Gene Ontology annotations
Aspect: biological process
Evidence codes: IEA electronic annotation; ISO sequence orthology; ISS sequence or structural similarity

Genes annotated directly (3):
- Nudt19 (nudix hydrolase 19): involved in, ISS; IEA; ISO
- Nudt7 (nudix hydrolase 7): involved in, ISO
- Nudt8 (nudix hydrolase 8): involved in, ISO

GO term: succinyl-CoA catabolic process
The chemical reactions and pathways resulting in the breakdown of succinyl-CoA.
Identifier: GO:1901289
Synonyms: succinyl-CoA breakdown; succinyl-CoA catabolism; succinyl-CoA degradation
Parent terms: is a succinyl-CoA metabolic process; is a sulfur compound catabolic process; is a purine-containing compound catabolic process; is a nucleoside phosphate catabolic process
